GO term: UFM1 conjugating enzyme activity
Species: Gallus gallus
Database: Gene Ontology annotations
Description: Isoenergetic transfer of UFM1 from one protein to another via the reaction X-UFM1 + Y = Y-UFM1 + X, where both the X-UFM1 and Y-UFM1 linkages are thioester bonds between the C-terminal amino acid of UFM1 and a sulfhydryl side group of a cysteine residue.
Identifier: GO:0061657
Parent terms: is a ubiquitin-like protein conjugating enzyme activity; is a UFM1 transferase activity
Aspect: molecular function
Evidence codes: IEA electronic annotation

Genes annotated directly (1):
- UFC1 (ubiquitin-fold modifier conjugating enzyme 1): enables, IEA
